Organism: Rattus norvegicus
Source: Alliance of Genome Resources disease annotations
Evidence codes: IEA electronic annotation

Associated genes (1):
- Syne4 (spectrin repeat containing nuclear envelope family member 4): implicated via orthology, IEA based on SYNE4 (Hsa)

Disease: autosomal recessive nonsyndromic deafness 76
An autosomal recessive nonsyndromic deafness that is characterized by prelingual onset with high frequency, progressive hearing loss and has material basis in mutation in the SYNE4 gene on chromosome 19q13.
Identifier: DOID:0110524
Synonyms: autosomal recessive deafness 76; AUTOSOMAL RECESSIVE NONSYNDROMIC HEARING LOSS 76; DFNB76; SYNE4-RELATED CONDITION; SYNE4-RELATED HEARING LOSS
Parent terms: is a autosomal recessive nonsyndromic deafness
